# nuclear heterochromatin

Organism: Homo sapiens
Source: Harmonizome dataset COMPARTMENTS Text-mining Protein Localization Evidence Scores
Set type: cellular component
Association: protein-cellular component associations from automated text-mining of biomedical literature
Measurement: association by text-mining

A condensed form of chromatin, occurring in the nucleus during interphase, that stains strongly with basophilic dyes. The DNA of heterochromatin is typically replicated at a later stage in the cell-division cycle than euchromatin. (Gene Ontology, GO_0005720)

Genes (84):
HSPE1 DICER1 PSG8 CBX1 WDR83 ASAP2 FSIP1 LGALS4 SUV39H1 PGK2 CHORDC1 G6PD HES4 AGO1 CHRNE DCLK3 GAPDHS ACYP2 ACYP1 HSD17B10 DNAH12 DNAH14 PPAT TOX DNAH5
DYNC1H1 HSF2 PARVA MSL2 CD52 MTDH PGK1 AGO2 H3-7 H3-3A H3-3B MSLN TG PHGDH NR3C2 DNAH9 ESCO2 TBXA2R CBX3 NBPF10 RNASEH2A STC1 IGHV3-30 PLOD1 CD2
TMPRSS15 SUMO1 RING1 GNRH1 SPO11 LMNB2 AMD1 HSD17B6 AR FBXO17 PIWIL1 TOP1 SARS1 PAX7 PORCN COPZ1 ESR1 BRCA1 SERPINA6 H2AX OXTR GFER POMC TXN HSD3B1
ACO2 M6PR HSF1 DCTN1 PGR SHBG ATR SRY TUBA1A
